# MP_DECREASED_SUSCEPTIBILITY_TO_HERPESVIRALES_INFECTION

Organism: Mus musculus
Source: MSigDB 2026.2.Mm, Mammalian Phenotype Ontology

decrease in the likelihood that an organism will develop ill effects from infection with a Herpesvirales virus or from components of or toxins produced by a Herpesvirales virus

Members (18):
- Ccdc50 (coiled-coil domain containing 50)
- Cd200r1 (CD200 receptor 1)
- Jchain (immunoglobulin joining chain)
- Khsrp (KH-type splicing regulatory protein)
- Klra8 (killer cell lectin-like receptor, subfamily A, member 8)
- Klrk1 (killer cell lectin-like receptor subfamily K, member 1)
- Lgals8 (lectin, galactose binding, soluble 8)
- Ncr1 (natural cytotoxicity triggering receptor 1)
- Otud1 (OTU domain containing 1)
- Otud6a (OTU domain containing 6A)
- Spp1 (secreted phosphoprotein 1)
- Stat6 (signal transducer and activator of transcription 6)
- Tlr2 (toll-like receptor 2)
- Tnfrsf10b (tumor necrosis factor receptor superfamily, member 10b)
- Tnfrsf14 (tumor necrosis factor receptor superfamily, member 14 (herpesvirus entry mediator))
- Trim7 (tripartite motif-containing 7)
- Ube2s (ubiquitin-conjugating enzyme E2S)
- Usp49 (ubiquitin specific peptidase 49)

Exact source: MP:0020917
